Organism: Candida tropicalis MYA-3404
Source: Gene Ontology annotations
Aspect: molecular function
Evidence codes: IEA electronic annotation

Genes annotated directly: enables, IEA (13):
- HAP43 (Hap43p)
- FHL1 (Fhl1p)
- RTG1 (Rtg1p)
- SEF1 (Sef1p)
- HMS1 (Hms1p)
- RAP1 (DNA-binding transcription factor)
- WOR4 (Wor4p)
- ZCF21 (Zcf21p)
- RTG3 (Rtg3p)
- SKN7 (kinase-regulated stress-responsive transcription factor)
- SFU1 (Sfu1p)
- LYS144 (Lys144p)
- LYS14 (Lys14p)

Further genes annotated to more specific terms (3):
PDC2, TAC1, ZNC1

GO term: transcription cis-regulatory region binding
Binding to a specific sequence of DNA that is part of a regulatory region that controls transcription of that section of the DNA. The transcribed region might be described as a gene, cistron, or operon.
Identifier: GO:0000976
Synonyms: transcription regulatory region sequence-specific DNA binding
Parent terms: is a transcription regulatory region nucleic acid binding; is a sequence-specific double-stranded DNA binding
Child terms with annotated genes: RNA polymerase II transcription regulatory region sequence-specific DNA binding (3); cis-regulatory region sequence-specific DNA binding (3)
